Pulpitis
Homo sapiens, DisGeNET, all sources

UMLS: C0034103
Class: Disease or Syndrome

Score 0.1 to 0.3 (3):
- TLR4 (toll like receptor 4)
- IFNG (interferon gamma)
- IL1R1 (interleukin 1 receptor type 1)

Score below 0.1, mostly text-mined (44):
- HMGB1 (high mobility group box 1)
- TNF (tumor necrosis factor)
- WNT5A (Wnt family member 5A)
- MIRLET7C (microRNA let-7c)
- AGER (advanced glycosylation end-product specific receptor)
- BGLAP (bone gamma-carboxyglutamate protein)
- CMKLR1 (chemerin chemokine-like receptor 1)
- CTNNB1 (catenin beta 1)
- DEFB1 (defensin beta 1)
- DMP1 (dentin matrix acidic phosphoprotein 1)
- FGF2 (fibroblast growth factor 2)
- FOXO3 (forkhead box O3)
- XRCC6 (X-ray repair cross complementing 6)
- GATA4 (GATA binding protein 4)
- H2AX (H2A.X variant histone)
- IL1B (interleukin 1 beta)
- IL6R (interleukin 6 receptor)
- IL17A (interleukin 17A)
- CXCL10 (C-X-C motif chemokine ligand 10)
- MMP9 (matrix metallopeptidase 9)
- MMP14 (matrix metallopeptidase 14)
- MPO (myeloperoxidase)
- CXCL12 (C-X-C motif chemokine ligand 12)
- TFPI (tissue factor pathway inhibitor)
- TLR2 (toll like receptor 2)
- VEGFA (vascular endothelial growth factor A)
- TRPV1 (transient receptor potential cation channel subfamily V member 1)
- CXCR4 (C-X-C motif chemokine receptor 4)
- IL18R1 (interleukin 18 receptor 1)
- PDLIM7 (PDZ and LIM domain 7)
- AIM2 (absent in melanoma 2)
- IST1 (IST1 factor associated with ESCRT-III)
- EBI3 (Epstein-Barr virus induced 3)
- SATB2 (SATB homeobox 2)
- SIRT6 (sirtuin 6)
- WNT4 (Wnt family member 4)
- ASH1L (ASH1 like histone lysine methyltransferase)
- KBTBD7 (kelch repeat and BTB domain containing 7)
- MTDH (metadherin)
- NLRP3 (NLR family pyrin domain containing 3)
- MIR204 (microRNA 204)
- MIR223 (microRNA 223)
- MIR30B (microRNA 30b)
- MIR410 (microRNA 410)
